Disease: Pineal Gland Neoplasm
Species: Homo sapiens
Database: DisGeNET, all sources
UMLS: C0031941
Class: Neoplastic Process

Score 0.1 to 0.3 (1):
RB1

Score below 0.1, mostly text-mined (24):
ASMT, CRX, HOXD13, SYP, TP53, ATRX, BRAF, CDK2, CHGA, CHM, EGF, ENO2, FGFR1, FOXJ1, MAPT, PTPRS, RHO, SAG, SST, NKX2-1, NPEPPS, APC2, PRAME, CD24
